# NAV2-AS1

Organism: Homo sapiens
Source: miEAA, NPInter mature

microRNAs (4):
- hsa-miR-146a-3p
- hsa-miR-146b-5p
- hsa-miR-382-5p
- hsa-miR-7153-5p
